Organism: Homo sapiens
Source: GenCC gene-disease validity submissions

Genes (1):
- HOXA2 (homeobox A2): moderate (semidominant, Ambry Genetics); limited (autosomal recessive, Ambry Genetics); moderate (autosomal dominant, Ambry Genetics); strong (autosomal dominant, Labcorp Genetics (formerly Invitae)) PMID:23775976 PMID:26496426; 5 more

Disease: bilateral microtia-deafness-cleft palate syndrome
Identifier: MONDO:0012854
